OTUD6B (Homo sapiens): relations recorded in curated interaction databases

OTUD6B interacts with AKAP5 (IntAct/BioGRID) [PMID 26496610]; AP2M1 (BioGRID) [PMID 26344197]; APEX1 (BioGRID) [PMID 26344197]; ASCC3 (IntAct/BioGRID) [PMID 19615732]; BASP1 (BioGRID) [PMID 26344197]; BCAR1 (BioGRID) [PMID 33001583]; BTBD1 (IntAct/BioGRID) [PMID 26186194, 28514442, 33961781]; BTBD2 (BioGRID) [PMID 33961781]; CASC3 (BioGRID) [PMID 36059274]; CHD3 (BioGRID) [PMID 26344197]; CORO1B (BioGRID) [PMID 22863883]; CRMP1 (BioGRID) [PMID 22863883]; DDX24 (BioGRID) [PMID 35864588]; DHX29 (BioGRID) [PMID 36059274]; DHX57 (BioGRID) [PMID 36059274]; DLD (BioGRID) [PMID 35831314]; DNAJC10 (BioGRID) [PMID 36059274]; EFTUD2 (BioGRID) [PMID 28515276]; EIF4A1 (BioGRID) [PMID 27864334]; EIF4B (BioGRID) [PMID 27864334]; EIF4E (BioGRID) [PMID 27864334]; EIF4G1 (BioGRID) [PMID 27864334]; ELAVL1 (BioGRID) [PMID 19322201]; ELOB (BioGRID) [PMID 32328410]; FAS (BioGRID) [PMID 34917906].
OTUD6B interacts with FAU (BioGRID) [PMID 36059274]; FLII (BioGRID) [PMID 34060252]; GALC (IntAct/BioGRID) [PMID 26186194, 28514442, 33961781]; GBE1 (BioGRID) [PMID 35831314]; H1-10 (BioGRID) [PMID 36059274]; H3-4 (IntAct/BioGRID) [PMID 30021884]; HDDC2 (BioGRID) [PMID 26344197]; HNF4A (BIND) [PMID 14988562]; HNRNPU (IntAct/BioGRID) [PMID 30021884]; KNOP1 (BioGRID) [PMID 36059274]; LIMCH1 (IntAct/BioGRID) [PMID 26186194, 28514442, 33961781]; LIN28B (BioGRID) [PMID 36059274]; LTV1 (BioGRID) [PMID 36059274]; MAPT (IntAct) [PMID 35063084]; MCTS1 (BioGRID) [PMID 26344197]; METAP2 (BioGRID) [PMID 26186194]; MTDH (IntAct/BioGRID) [PMID 19615732]; MYH14 (BioGRID) [PMID 22863883]; MYH9 (BioGRID) [PMID 22863883]; NCL (BioGRID) [PMID 36059274]; NEDD8 (BioGRID) [PMID 33665565]; NHLRC2 (BioGRID) [PMID 35831314]; ONECUT1 (BIND) [PMID 14988562]; OTUB1 (IntAct/BioGRID) [PMID 19615732, 22939629, 26344197, 33421002]; PARVA (BioGRID) [PMID 22863883].
OTUD6B interacts with PTK2 (BioGRID) [PMID 26344197]; PURA (BioGRID) [PMID 36059274]; RPF2 (IntAct/BioGRID) [PMID 19615732]; RPL10A (BioGRID) [PMID 36059274]; RPL14 (BioGRID) [PMID 36059274]; RPL18 (BioGRID) [PMID 36059274]; RPL19 (BioGRID) [PMID 36059274]; RPL29 (BioGRID) [PMID 36059274]; RPL32 (BioGRID) [PMID 36059274]; RPL35A (BioGRID) [PMID 36059274]; RPL36 (BioGRID) [PMID 36059274]; RPL4 (BioGRID) [PMID 36059274]; RPL5 (BioGRID) [PMID 36059274]; RPL6 (BioGRID) [PMID 36059274]; RPL7 (BioGRID) [PMID 36059274]; RPL7A (BioGRID) [PMID 36059274]; RPLP0 (BioGRID) [PMID 36059274]; RPS11 (BioGRID) [PMID 36059274]; RPS15 (BioGRID) [PMID 36059274]; RPS18 (BioGRID) [PMID 36059274]; RPS8 (BioGRID) [PMID 36059274]; SEC24C (BioGRID) [PMID 22863883]; SERBP1 (BioGRID) [PMID 36059274]; SLC51A (BioGRID) [PMID 26496610]; SMURF1 (BioGRID) [PMID 20804422].
OTUD6B interacts with SPC24 (BioGRID) [PMID 22863883]; STAU1 (BioGRID) [PMID 36059274]; SULT1A3 (BioGRID) [PMID 33961781]; SULT1A4 (BioGRID) [PMID 33961781]; SWAP70 (BioGRID) [PMID 22863883]; TRIM67 (BioGRID) [PMID 36215168]; UBC (BioGRID) [PMID 29576527, 33141564]; VHL (BioGRID) [PMID 32328410]; YBX1 (BioGRID) [PMID 36059274]; ZRANB1 (BioGRID) [PMID 35944360].